Gene set: G29880MM
Species: Homo sapiens
Database: Enrichr library GlyGen Glycosylated Proteins 2022
Set type: proteins carrying a glycan
Resource: https://www.glygen.org/

Genes (54):
- HP (haptoglobin)
- CERS2 (ceramide synthase 2)
- CGB3 (chorionic gonadotropin subunit beta 3)
- CSN1S1 (casein alpha s1)
- NAGA (alpha-N-acetylgalactosaminidase)
- APOD (apolipoprotein D)
- COL6A2 (collagen type VI alpha 2 chain)
- ECM1 (extracellular matrix protein 1)
- TMEM106B (transmembrane protein 106B)
- RHO (rhodopsin)
- SSR1 (signal sequence receptor subunit 1)
- LTF (lactotransferrin)
- TNFRSF11B (TNF receptor superfamily member 11b)
- COL12A1 (collagen type XII alpha 1 chain)
- ITGAL (integrin subunit alpha L)
- EPO (erythropoietin)
- PLTP (phospholipid transfer protein)
- TIMP1 (TIMP metallopeptidase inhibitor 1)
- MUC5B (mucin 5B, oligomeric mucus/gel-forming)
- POSTN (periostin)
- GPNMB (glycoprotein nmb)
- LAMP2 (lysosome associated membrane protein 2)
- AZGP1 (alpha-2-glycoprotein 1, zinc-binding)
- LAMP1 (lysosome associated membrane protein 1)
- ITGB1 (integrin subunit beta 1)
- PIGR (polymeric immunoglobulin receptor)
- TF (transferrin)
- CTSC (cathepsin C)
- PLXNC1 (plexin C1)
- BACE1 (beta-secretase 1)
- APMAP (adipocyte plasma membrane associated protein)
- SIGLEC7 (sialic acid binding Ig like lectin 7)
- FN1 (fibronectin 1)
- CELA3B (chymotrypsin like elastase 3B)
- CTSD (cathepsin D)
- CBLN1 (cerebellin 1 precursor)
- MXRA5 (matrix remodeling associated 5)
- ITGA5 (integrin subunit alpha 5)
- PPT1 (palmitoyl-protein thioesterase 1)
- BGN (biglycan)
- CLU (clusterin)
- FBLN2 (fibulin 2)
- CD4 (CD4 molecule)
- KLK3 (kallikrein related peptidase 3)
- FBN1 (fibrillin 1)
- CHRDL2 (chordin like 2)
- PIP (prolactin induced protein)
- PSAP (prosaposin)
- VWF (von Willebrand factor)
- JCHAIN (joining chain of multimeric IgA and IgM)
- MPO (myeloperoxidase)
- THBS2 (thrombospondin 2)
- THBS1 (thrombospondin 1)
- CGA (glycoprotein hormones, alpha polypeptide)
